Organism: Candida tropicalis MYA-3404
Source: Gene Ontology annotations
Aspect: cellular component
Evidence codes: IEA electronic annotation

Genes annotated directly: located in, IEA (15):
ALG6, ALG8, CTRG_00131, CTRG_00151, CTRG_02830, CTRG_03082, CTRG_04406, CTRG_04572, CTRG_04730, CTRG_05556, ERO1, GWT1, MCD4, SAC1, WBP1

Further genes annotated to more specific terms (5):
- CTRG_00428 (GPI-anchor transamidase subunit)
- CTRG_05471 (uncharacterized protein)
- SPC2 (signal peptidase complex subunit)
- SPC3 (signal peptidase complex subunit)
- SRP101 (Signal recognition particle receptor subunit alpha)

GO term: endoplasmic reticulum membrane
The lipid bilayer surrounding the endoplasmic reticulum.
Identifier: GO:0005789
Synonyms: ER membrane
Parent terms: is a organelle membrane; part of nuclear outer membrane-endoplasmic reticulum membrane network; part of endoplasmic reticulum subcompartment
Child terms with annotated genes: signal peptidase complex (2); oligosaccharyltransferase complex (1); rough endoplasmic reticulum membrane (1); GPI-anchor transamidase complex (1); EMC complex (1)
